Organism: Homo sapiens
Source: Harmonizome dataset DGIdb Drug Targets 2026
Set type: drug
Association: protein-drug associations by data aggregation and curation
Measurement: association by data aggregation

Genes (8):
PDE8B, PDE8A, PDE7B, PDE7A, PDE4C, PDE4A, PDE4B, PDE4D

Gene list: FLAVOXATE HYDROCHLORIDE
Link: https://dgidb.org/results?searchType=drug&searchTerms=FLAVOXATE HYDROCHLORIDE
